Leber congenital amaurosis_Retina_GSE3249
Homo sapiens, Harmonizome dataset GEO Signatures of Differentially Expressed Genes for Diseases

Study: GSE3249
Link: http://www.ncbi.nlm.nih.gov/geo/query/acc.cgi?acc=GSE3249
Set type: disease perturbation
Association: gene-disease associations by differential expression of gene following disease perturbation
Measurement: gene expression by microarray

Increased expression (300):
ARL2BP, REXO2, GSG1, ABHD14B, RTN3, LRPAP1, AGTPBP1, SEC23IP, SCGN, RCHY1, COX7A2, YWHAH, GPM6B, C18orf32, MRPL24, PPIP5K1, BMERB1, DOC2B, GPRC5B, RWDD4, COA3, PQBP1, GLUL, SPAST, PCBP4,
CCK, PPDPF, CDC42SE2, SLC9A6, PTPMT1, PRKX, PFN2, ARMC9, POLB, NPC1, CELF4, TMEM147, IFT46, ADSS2, PIGF, PLRG1, AP2M1, EIF5A, ADCY1, CIB1, PHF23, GNB1, MMADHC, ARMCX1, FLRT2,
GDAP1, GNPTG, TAGLN3, BANF1, IGSF9, GPR37, PSMA5, OGFRL1, MTRR, NAP1L1, PRP4K, FERMT2, MTUS1, SRPRB, NNAT, CCNG2, CNMD, ATP23, CRYM, MSRA, GLO1, UGGT2, GSR, MYO6, FRZB,
UBE4B, TRUB2, PPIA, ZMYND11, MZT2A, THG1L, RTN1, TYW5, MYO10, COPB2, MED21, CDK19, METAP2, ERG28, CFAP54, TRIM37, IL18, PSENEN, DEDD, LOC729800, SNAP47, SPOP, SLC25A33, ZNF778, MYLIP,
TFCP2, NUDT6, MRPL3, SULF2, RTN4RL2, CETN2, C9orf72, LSM11, TSR2, GUCY1B1, DTNBP1, LMAN2, RNF121, PLS1, SDHAF2, RNF146, NCAPH2, DAPK1, SNU13, CUEDC1, PCDHB3, SMG1, TFAP2B, HARS1, UFC1,
JTB, KLHL8, PGP, TOLLIP, GPM6A, SNX24, PELI1, IRS1, SIRPA, ELOF1, ACYP2, NDUFA8, SPCS3, SLC25A11, PRAF2, NPEPPS, MRPL43, TTC13, AKAP6, FBXW7, PGM2L1, FHIP2A, MPHOSPH9, PPP1R3C, GNAI2,
SNRPA1, SLC7A4, TSPAN6, DPY19L3, SMUG1, IFRD1, ACOT8, PSMC2, NUDT19, HECTD1, TUSC2, NETO1, CA2, TBCD, FSAF1, EBF3, PPP1CA, SLC16A4, TIMM44, GABRA1, TRIM28, GNG3, IQGAP1, FUOM, RND2,
C11orf71, RBPMS, CD9, ZMYM2, SPINT2, RBBP4, IMPG1, TIMM17B, RASA1, AGFG1, RPS2, PPP2CA, TFDP2, WDR41, SSR1, C8orf48, SQLE, C1QL1, TWF1, GPATCH1, B9D1, ROCK2, GCLM, SDF4, CGGBP1,
CBLN1, GCLC, HAUS1, CHRNA6, ECHS1, LIMCH1, C1QL2, PCCB, PKD2, KCND3, RAB24, ADGRA1, OTOR, NUP50, SETDB2, SPRY1, SLIT2, KLHL29, ITM2B, NHLH2, NIT2, MCMBP, EFNB1, LANCL2, RND3,
LRP2, GOLM2, UBASH3B, KIF3A, SAR1A, SFXN1, SRI, PSMF1, PTPRG, PRMT5, TSG101, DIPK1B, CRAMP1, CSPG5, MLF1, RAB4A, NIPSNAP1, FAM76B, RAB3GAP2, PIN1, ENY2, STXBP4, PEA15, PSMB7, POLR2M,
HDGFL3, HEATR1, RAB2B, PPP1R17, ANKRD11, RAB10, FN1, LRRC2, FBXO33, UNC5C, WDR35, MPZL1, CAPN7, CCT5, PTER, KDELR2, OTX2, PSMD1, GABRB2, MEST, RTF1, EPHA5, CPEB2, POGK, HBEGF,
IL6ST, GPR155, GTF2E2, PCDH10, NRCAM, MRPL48, DYNC2LI1, CNOT8, PJA2, GLRX5, NRSN1, PRMT1, BCL7C, PPP4C, IPO4, CAP2, ZNF24, EMC3, MAGI1, SLC48A1, TAF1A, MAGED1, EXTL2, LIN7A, TMTC2

Decreased expression (300):
ABHD14A, NDUFS2, NDUFA12, TUSC3, RGS5, ZDHHC14, RGS9BP, PGAM1, SLCO4A1, AGPAT3, SCARB1, TSPAN3, SLC38A6, TOMM40L, GLUD1, REEP6, TMLHE, UBE2J2, CRX, FAM169A, CACNA2D3, SC5D, TJP2, UNC119, TAC3,
HEATR5A, NFKBIZ, SLC24A1, RPL21, GPSM1, RPL22, SGPP2, COX7A2L, NARS1, ERP29, POLG2, AQP1, ROM1, FAM168B, PDE6B, ARL3, UQCRB, ABCA4, SPATA1, HK2, SCAF8, OSBPL1A, RIOK2, FHOD3, NUCB2,
CCDC127, DDIT4, LPIN1, CRLF3, OPTN, FMN2, WDR82, FRMPD2, HSPB6, GNAT2, RABGEF1, PPM1J, ENTPD5, ZNF280D, AP4S1, SCG2, MFGE8, ACTG1, PCNP, PLEKHF2, MAB21L2, RBP3, HSPA4L, RPS8, NRL,
ASNS, PDE6G, FAM114A2, IARS1, RIOK3, DESI1, DGKE, TMX1, TSLIG2, SERBP1, TLCD3B, AURKAIP1, OAZ1, PDC, TSPYL4, MBOAT2, CNGA1, RNF10, SUCLG1, PPA1, PPARGC1A, PLCXD2, PPEF2, RNPS1, TRNAU1AP,
ATP2A2, BACE1, RAP1GAP2, PDE6C, SON, PDE6H, PLEKHB1, KCNE2, RHO, DNLZ, NDUFB6, DCTN6, PPCDC, TFG, FAM161A, BICDL1, ODC1, FXYD6, DPY30, NDFIP1, SYNJ2BP, NME1, PIP4K2C, ITSN2, GLB1L2,
FBXL20, TRIM2, STK35, PAIP2B, DIABLO, EML3, CNTLN, FAM3C, ZC3H4, SLC1A7, PPP5C, SDHC, LMAN1, JKAMP, AGPAT5, LCLAT1, COX5A, ATP6AP2, PER3, MEF2C, CPLX4, GPSM2, UCKL1, CCNDBP1, ABHD10,
PDIA5, LNX1, RGS7, BMPR1A, RPS9, MIX23, SNTG2, COG3, KCNJ14, ESCO1, USP34, MTHFD2, EFR3A, MDH2, PPM1N, MEIS2, TNFAIP3, EGLN1, GRINA, TIAL1, ATP6V0E2, CCN4, IMPACT, ANKDD1B, CKB,
ADCY6, UPF3B, KIF13A, RPS25, SVIL, CFAP96, RBM20, TBC1D24, UQCRHL, SLC38A3, EMG1, RORB, CRIPT, USPL1, SPSB3, SLC26A2, CACNA2D4, HNRNPF, AKAP11, RPS19, MINAR2, RPS28, PIK3R4, CLSTN1, H2AX,
TAOK3, MSI2, TGFBRAP1, GUCY1A1, PSMA3, HPRT1, MFAP3, PTPN2, SAMD11, UTP6, FILIP1L, CHGB, PVALB, ARPC3, ATP5F1A, CAMTA2, ARR3, RDM1, MTMR7, RDH12, ATP5MF, LYNX1, NLK, JCHAIN, PDE8B,
GTPBP2, PCM1, LCMT2, STK17B, GUCA1A, IRF3, SGK1, RPL31, RPL30, PRNP, PCARE, L3HYPDH, ALPL, TSPOAP1, GREB1L, PABPC4, LARS1, IFT122, YPEL3, FSCN2, MICOS10, CCDC107, ATP5F1B, ABCG4, ATM,
GABRR1, NRDC, ADRB1, UNC80, RBM22, SLC35F5, VPS37C, CERK, LDHA, MARCHF8, ACAT1, PDCL3, TSN, TMEM87B, G2E3, CLDND1, IMPDH1, LPIN2, RPS21, RPL9, PANK4, SLC16A6, TAB3, CAMSAP1, ARFRP1,
NICN1, TRIB3, YARS1, SAXO6, H2AC25, RPL37, MRPL55, CHCHD2, KCNAB2, HDAC9, NAF1, GNAT1, NDUFAF2, PLEKHA8, LANCL1, UROD, KLHDC8A, STARD7, RUSF1, FRMPD1, KPNA2, SNAPC1, CEP192, TRRAP, DNAJC28
